Organism: Mus musculus
Source: RegNetwork

Targets (2):
- Jdp2 (Jun dimerization protein 2)
- Pbx4 (pre B cell leukemia homeobox 4)

Regulator: Meis3 (Meis homeobox 3)
